Organism: Homo sapiens
Source: GenCC gene-disease validity submissions

Genes (3):
- SHQ1 (SHQ1, H/ACA ribonucleoprotein assembly factor): supportive (autosomal dominant, Orphanet) PMID:34542157
- EIF2AK2 (eukaryotic translation initiation factor 2 alpha kinase 2): supportive (autosomal dominant, Orphanet) PMID:33236446
- TOR1A (torsin family 1 member A): moderate (autosomal dominant, Ambry Genetics); strong (autosomal dominant, Genomics England PanelApp); definitive (autosomal dominant, Illumina) PMID:9618171 PMID:11973627; strong (autosomal dominant, Labcorp Genetics (formerly Invitae)) PMID:9288096 PMID:11523564; 2 more

Disease: early-onset generalized limb-onset dystonia
Identifier: MONDO:0007492
